Gene list: PMC2082051__F5
Species: Homo sapiens
Database: Harmonizome dataset PFOCR Pathway Figure Associations 2024
Description: Networks of pathways unique in the HIV-1 regulated mPBMCs (Pathway Figure Optical Character Recognition, )
Study: PMC2082051
Link: https://pfocr.wikipathways.org/figures/PMC2082051__F5.html
Set type: pathway
Association: protein-pathway associations extracted from figures in published literature
Measurement: association by literature curation

Genes (14):
CD244, DUSP6, KLRC2, HLA-DRB1, MAPK3, HLA-DRA, BRAF, PTPN6, HLA-DMA, CTLA4, TYROBP, ZAP70, RPS6KA1, HLA-DMB
